Phenotype: air sac tracheoblast of dorsal air sac primordium
Species: Drosophila melanogaster
Database: FlyBase phenotype annotations (phenotypic class, or the anatomical structure affected)
Description: Air sac tracheoblast that is part of the dorsal air sac primordium. These cell originate as a clump of cells on the surface of the wing disc that have budded from the from the tracheal branch that adheres to the wing disc.
Identifier: FBbt:00005920
Parent terms: is a air sac imaginal tracheoblast; part of dorsal air sac primordium

Genes whose perturbation gives this phenotype (2):
- bnl (branchless): bnl<00857> (cell non-autonomous, somatic clone) PMID:12194851
- btl (breathless): btl<KR.hs> PMID:12194851
